Organism: Drosophila melanogaster
Source: Gene Ontology annotations
Aspect: molecular function
Evidence codes: IBA biological aspect of ancestor; IEA electronic annotation; ISS sequence or structural similarity

Genes annotated directly (3):
- Hk (Hyperkinetic): enables, ISS
- Drat (Death resistor Adh domain containing target): enables, IEA; IBA
- Akr1B (Aldo-keto reductase 1B): enables, IEA

Further genes annotated to more specific terms (22):
- CG10638 (uncharacterized protein)
- CG10863 (uncharacterized protein)
- CG12766 (uncharacterized protein)
- CG13833 (uncharacterized protein)
- CG2065 (uncharacterized protein)
- CG2070 (uncharacterized protein)
- CG2767 (uncharacterized protein)
- CG30491 (uncharacterized protein)
- CG30495 (uncharacterized protein)
- CG31937 (uncharacterized protein)
- CG3842 (uncharacterized protein)
- CG6083 (uncharacterized protein)
- CG7322 (uncharacterized protein)
- CG7675 (uncharacterized protein)
- CG9436 (uncharacterized protein)
- Dhrs4 (Dehydrogenase/reductase 4)
- firl (firelighter)
- Ldsdh1 (Lipid droplet subset dehydrogenase 1)
- naz (nazgul)
- Rdh1 (Retinol dehydrogenase 1)
- rdhB (retinol dehydrogenase B)
- sni (sniffer)

GO term: alcohol dehydrogenase (NADP+) activity
Catalysis of the reaction: an alcohol + NADP+ = an aldehyde or ketone + NADPH + H+.
Identifier: GO:0008106
Synonyms: alcohol:NADP dehydrogenase activity; aldehyde reductase (NADPH) activity; NADP-aldehyde reductase activity
Parent terms: is a alcohol dehydrogenase [NAD(P)+] activity
Child terms with annotated genes: aldose reductase (NADPH) activity (7); carbonyl reductase (NADPH) activity (4); all-trans-retinol dehydrogenase (NADP+) activity (12); 11-cis-retinol dehydrogenase (NADP+) activity (1)
